microRNA set: NFRKB
Species: Homo sapiens
Database: miEAA, miRTarBase mature

microRNAs (10):
- hsa-miR-4707-3p
- hsa-miR-3149
- hsa-miR-4258
- hsa-miR-4735-5p
- hsa-miR-7151-3p
- hsa-miR-6789-3p
- hsa-miR-4438
- hsa-miR-4775
- hsa-miR-129-5p
- hsa-miR-590-3p
